# ZNF677 (zinc finger protein 677)

Organism: Homo sapiens
Source: ChIP-Atlas target genes
Method: ChIP-seq peaks within 1 kb of the transcription start site, averaged over public experiments; at most 1,000 genes are listed

Genes ranked by mean peak score (141):
PPP1R15A, LRIG3, RFWD3, RNF114, SETD1B, CEP350, HSD17B12, SLC25A25, NAIF1, DIXDC1, AFDN, PHACTR2, TBXA2R, TARS1, IGFL2, SAP30, SLC25A45, AGPAT2, SNUPN, HIRIP3, RERE, NUDT3, PER3, FANCL, ADRB1,
PHB2, ZZZ3, DUS3L, TXLNB, PEF1, RBM6, QNG1, UQCC1, ZNF394, NAPEPLD, ZMYND11, CLNS1A, TBX1, SETD7, COMMD9, PPAT, PAICS, TBC1D12, ERI1, VWA7, POLR2J3, SPATS2, SEM1, GARS1, GTF3C4,
DDX31, ZNF343, PLK1, AP3S2, SH2B1, ACOT7, TBCK, AIMP1, TEX19, NANP, FIGNL1, ZNF514, NDUFS7, ZNF790, ABCA3, SH2D4A, RBM17, CC2D2A, GPR87, IL17RD, HMHB1, HMCES, ATG4C, SP3, FAM111A,
CFAP90, TACC2, SNRPD2, SMARCD2, QPCTL, MARCHF5, CPEB3, BARX1, SLC35E2B, NOTUM, TBX18, DRAP1, C11orf68, CHMP2B, MTR, NSMCE3, DOCK11, ZNF547, TRAPPC2B, HERC5, TMEM50B, RESF1, METTL21A, EFCAB8, MAN2C1,
IFI44L, TNFRSF17, NPIPB2, KCNG2, HNRNPH1, RUFY1, ATAD5, SHC3, HDDC2, TMEM41A, NUF2, PDE1C, GAGE2C, GAGE2B, GAGE2A, PRMT1, MRPS31, EIF1AD, BANF1, SH3PXD2A, ITGAV, PPP1R15B, PRKACA, MINAR2, DDHD1,
STX16, DMAP1, CAPNS1, BMS1, C15orf61, SLC7A2, PAXBP1, TMEM259, FRA10AC1, HASPIN, CGGBP1, C3orf38, ZFP30, ZFP14, INTS15, RNF6
